GO term: osmosensory signaling pathway
Species: Macaca mulatta
Database: Gene Ontology annotations
Description: The series of molecular signals initiated in response to osmotic change.
Identifier: GO:0007231
Synonyms: osmolarity sensing; osmolarity sensing signaling pathway; osmolarity sensing signalling pathway; osmosensory signal transduction; osmosensory signalling pathway; signal transduction during osmotic stress
Parent terms: is a intracellular signal transduction; is a cellular response to osmotic stress
Aspect: biological process
Evidence codes: IBA biological aspect of ancestor; IEA electronic annotation

Genes annotated directly (4):
- ATP1A1 (ATPase Na+/K+ transporting subunit alpha 1): involved in, IEA
- OXSR1 (oxidative stress responsive kinase 1): involved in, IEA
- TRPV3 (transient receptor potential cation channel subfamily V member 3): involved in, IBA
- TRPV4 (transient receptor potential cation channel subfamily V member 4): involved in, IBA
